Organism: Mus musculus (genes given as human orthologs)
Source: Harmonizome dataset MPO Gene-Phenotype Associations
Set type: phenotype
Association: gene-phenotype associations from phenotyping studies of knockout mice
Measurement: association by various assays depending on phenotype

Genes (102):
- RASSF5 (Ras association domain family member 5)
- SERPINE1 (serpin family E member 1)
- PDGFB (platelet derived growth factor subunit B)
- CRH (corticotropin releasing hormone)
- CD59 (CD59 molecule (CD59 blood group))
- HPRT1 (hypoxanthine phosphoribosyltransferase 1)
- PDSS2 (decaprenyl diphosphate synthase subunit 2)
- CLCN5 (Cl-/H+ antiporter 5)
- ACE (angiotensin I converting enzyme)
- COL4A1 (collagen type IV alpha 1 chain)
- LEPR (leptin receptor)
- CD151 (CD151 molecule (Raph blood group))
- ACTN4 (actinin alpha 4)
- GLIS2 (GLIS family zinc finger 2)
- INS (insulin)
- PRKDC (protein kinase, DNA-activated, catalytic subunit)
- SYK (spleen associated tyrosine kinase)
- AR (androgen receptor)
- ARHGDIA (Rho GDP dissociation inhibitor alpha)
- LRP2 (LDL receptor related protein 2)
- MPV17 (mitochondrial inner membrane protein MPV17)
- CCR1 (C-C motif chemokine receptor 1)
- P4HTM (prolyl 4-hydroxylase, transmembrane)
- CD55 (CD55 molecule (Cromer blood group))
- IFNG (interferon gamma)
- NPHS1 (NPHS1 adhesion molecule, nephrin)
- GPRC6A (G protein-coupled receptor class C group 6 member A)
- PIK3C2A (phosphatidylinositol-4-phosphate 3-kinase catalytic subunit type 2 alpha)
- LHCGR (luteinizing hormone/choriogonadotropin receptor)
- AMPD2 (adenosine monophosphate deaminase 2)
- LAMB2 (laminin subunit beta 2)
- FASLG (Fas ligand)
- NPHS2 (NPHS2 stomatin family member, podocin)
- ADIPOQ (adiponectin, C1Q and collagen domain containing)
- CORIN (corin, serine peptidase)
- SLC4A5 (solute carrier family 4 member 5)
- SCARB2 (scavenger receptor class B member 2)
- COMT (catechol-O-methyltransferase)
- NFE2L2 (NFE2 like bZIP transcription factor 2)
- SCGB1A1 (secretoglobin family 1A member 1)
- LAMA5 (laminin subunit alpha 5)
- ALMS1 (ALMS1 centrosome and basal body associated protein)
- GNE (glucosamine (UDP-N-acetyl)-2-epimerase/N-acetylmannosamine kinase)
- CDKN1A (cyclin dependent kinase inhibitor 1A)
- KIT (KIT proto-oncogene, receptor tyrosine kinase)
- SCARF1 (scavenger receptor class F member 1)
- LGMN (legumain)
- TNIP1 (TNFAIP3 interacting protein 1)
- CD1D (CD1d molecule)
- KIRREL1 (kirre like nephrin family adhesion molecule 1)
- LYN (LYN proto-oncogene, Src family tyrosine kinase)
- CRIM1 (cysteine rich transmembrane BMP regulator 1)
- MARK2 (microtubule affinity regulating kinase 2)
- LAT (linker for activation of T cells)
- STK39 (serine/threonine kinase 39)
- CDKN1C (cyclin dependent kinase inhibitor 1C)
- WT1 (WT1 transcription factor)
- ABCC2 (ATP binding cassette subfamily C member 2)
- DDR1 (discoidin domain receptor tyrosine kinase 1)
- LRRK2 (leucine rich repeat kinase 2)
- RRM2B (ribonucleotide reductase regulatory TP53 inducible subunit M2B)
- ANO1 (anoctamin 1)
- C1GALT1 (core 1 synthase, glycoprotein-N-acetylgalactosamine 3-beta-galactosyltransferase 1)
- FERMT1 (FERM domain containing kindlin 1)
- CCNI (cyclin I)
- GADD45A (growth arrest and DNA damage inducible alpha)
- LEP (leptin)
- MYO1E (myosin IE)
- HLA-DQB1 (major histocompatibility complex, class II, DQ beta 1)
- IKZF3 (IKAROS family zinc finger 3)
- WAS (WASP actin nucleation promoting factor)
- TGFB2 (transforming growth factor beta 2)
- ERCC1 (ERCC excision repair 1, endonuclease non-catalytic subunit)
- GRM1 (glutamate metabotropic receptor 1)
- CD2AP (CD2 associated protein)
- SMARCAL1 (SNF2 related chromatin remodeling annealing helicase 1)
- NOS3 (nitric oxide synthase 3)
- CFH (complement factor H)
- XPNPEP1 (X-prolyl aminopeptidase 1)
- MTA2 (metastasis associated 1 family member 2)
- LCAT (lecithin-cholesterol acyltransferase)
- PTPRC (protein tyrosine phosphatase receptor type C)
- COL4A3 (collagen type IV alpha 3 chain)
- MAN2A1 (mannosidase alpha class 2A member 1)
- TNFRSF13B (TNF receptor superfamily member 13B)
- MYH9 (myosin heavy chain 9)
- CXCR3 (C-X-C motif chemokine receptor 3)
- HTR3A (5-hydroxytryptamine receptor 3A)
- HPX (hemopexin)
- MGAT2 (alpha-1,6-mannosyl-glycoprotein 2-beta-N-acetylglucosaminyltransferase)
- COL4A5 (collagen type IV alpha 5 chain)
- GIPC1 (GIPC PDZ domain containing family member 1)
- ESR1 (estrogen receptor 1)
- TNS2 (tensin 2)
- FAS (Fas cell surface death receptor)
- TRPV1 (transient receptor potential cation channel subfamily V member 1)
- FCGR2B (Fc gamma receptor IIb)
- COL4A4 (collagen type IV alpha 4 chain)
- GAS6 (growth arrest specific 6)
- GSTK1 (glutathione S-transferase kappa 1)
- MAS1 (MAS1 proto-oncogene, G protein-coupled receptor)
- TRIM21 (tripartite motif containing 21)

Gene set: increased urine protein level
greater than the normal amount of proteins in the urine (Mammalian Phenotype Ontology, MP_0002962)
Link: http://www.informatics.jax.org/searches/Phat.cgi?id=MP:0002962
